transcriptional
Homo sapiens, Harmonizome dataset Phosphosite Textmining Biological Term Annotations

Set type: biological term
Association: protein-biological term associations by occurrence of biological term in abstracts of publications describing phosphosite on protein
Measurement: association by text-mining

Genes (592):
NCOA6, WAS, RCHY1, SIRT1, HSF1, ETV6, TRIM28, TTC5, KHSRP, KLF5, XRCC5, RELA, CHEK2, SUDS3, NFKB2, SGK1, PPP1R2, PSEN1, MAP2K5, CDKN1A, SNAI1, MAGEA11, IL1R1, CTNNB1, KHDRBS1,
ESRRA, NFATC4, MAFB, HNRNPD, ELK4, PAK1, ERBB2, TRPC3, EIF4G1, PAX6, CREB1, DDR2, LAMTOR5, HES1, DYNLRB1, MAP2K1, UNG, CRTC2, HDAC2, MZF1, EP300, JUNB, USF1, DUSP4, DLX5,
ATF1, EIF4EBP1, GYS1, TLR3, PRLR, BACH2, HDAC7, SMARCD3, PA2G4, RUNX2, SOX9, JAK1, HSPB6, HMOX1, CIITA, FOSB, PIAS1, H2AC4, IKBKE, VAV1, HSP90AA1, CTNNA1, CDK1, MUC1, CLOCK,
GOLGA3, MEF2A, MYL12B, STAMBP, FOXM1, MYBL2, MET, SIAH2, MEF2D, DAB2, GLO1, HORMAD2, FOXC2, PHF20, LYL1, H2BC3, ETS2, POLDIP3, ATR, SREBF2, PPP1R1B, CUX1, INSR, C1QBP, SMAD2,
BATF, TAF7, HOXA10, NANOG, GLI3, CAMK2D, LAT, ERG, OLIG1, FOXC1, EN2, COIL, THRA, CTNND1, PRKCE, HSF4, SNAI2, TBL1X, PNCK, IRS1, LRP6, RRN3, NKX2-5, MAP3K7, PTPN6,
ATM, KLF11, MBD4, MED28, CBY1, CTDP1, MXD1, CD247, NR2C1, MCM2, H2AC13, DAPK3, DAPK1, EGR1, EZR, ERF, RPS6, PPARA, MERTK, CTCF, FBXO31, NFATC2, TBL1XR1, AGTR1, STAT3,
BCL2L11, GATA6, NCOA2, ELK1, MYB, MDM4, AKT1S1, CRYAB, BMAL1, MAZ, CARD11, PRKAR2B, EIF4E, TCF3, NR1H4, SP3, MDC1, KCNIP3, SLN, TBX21, CAMK2A, PRKCD, IKZF1, FGFR3, CXCR4,
NFKBIA, H2AX, AIRE, CDKN2A, PML, PPARGC1A, MAPT, FBXO5, DDIT3, FOXK2, TOP2A, PEA15, PRKD1, ORC2, LCP2, TP73, RORA, RIGI, MAPK14, EGFR, NKX3-1, IRAK1BP1, NTRK3, HBP1, VASP,
POLR2A, MAPK8, SIK1, STAT5B, CC2D1A, VDR, BLVRA, IRF1, FOS, BCL6, YWHAB, IRF3, NR1H2, TFCP2, SLC9A3, CBX4, E2F1, FLI1, NR5A2, HDAC5, WT1, RUNX1, CARM1, CREM, EWSR1,
PTK2, GATA1, RAF1, CEBPE, FOXO3, ESR1, FOXO4, SRC, CRK, SHC1, MAP2K2, BCR, UHRF1, HTT, E2F5, NEUROD1, NR2F6, JAK2, CREBBP, ELK3, CDC27, JUN, GHR, PHOX2A, NFKB1,
NCOA1, SPI1, GLI2, NOTCH1, PXN, WWOX, IRF5, MYBBP1A, NPAT, AGAP2, ILF3, MAP3K5, PRKAA2, MRTFA, ID2, WIPF1, PGR, RPS6KB1, CDK11B, ZIC2, ATXN1, NRL, POLR1G, KLF1, USP1,
DDX5, CDK2, SHOX, RACK1, PPP2CA, MECP2, FBXW7, BMX, PDPK1, MDM2, NR5A1, CCND1, APBB1, SSB, ZBTB16, CDK5, VHL, TFAP2A, KAT5, HDAC4, RPS6KA3, SOX2, NFE2, TGFB1I1, ATF7,
STAT2, KDR, IRF4, NR4A1, SKI, YAP1, H3-3B, POU1F1, STMN1, GSK3B, RRM2B, SKAP1, HORMAD1, FOXO6, MYCL, H1-2, DVL2, PRKCA, ATF4, FOXA2, ZBTB17, STAT5A, CCAR1, POU4F1, NEK6,
LIFR, EPAS1, RPS6KA1, NRIP1, MAFA, NEUROG1, EPOR, TLX1, SMAD7, PTK2B, NACA, MAK, NFE2L2, AR, HSP90AB1, RBCK1, RGS13, CBL, SREBF1, MCL1, NCOR2, MAP2K4, TDG, LHX3, ZNF622,
PDGFRB, ID1, NACC1, PCGF6, SH3BP2, PIMREG, IGF1R, AATF, MAPKAPK2, WDR77, CAV2, CDH13, RXRA, ESRRG, STAT6, TGFBR1, CHKA, JUP, TFEB, CDCA7, TBK1, LEPR, MSX2, CAMK4, IL6ST,
ETV1, XRCC6, SSBP3, NFKBIB, FOXL2, CAMK2G, CSNK2A1, RB1, STAT1, MECOM, APP, ZAP70, NFATC1, MYC, CFL1, NKX2-1, AXIN1, PTTG1, NR4A2, SP7, ADAM17, CDX2, CDK6, TP63, WWTR1,
STAT4, FOXP3, CAMK2B, BRCA1, RPTOR, RASSF1, NOS2, AHR, AFF1, AICDA, ARID4A, AKT1, HES6, ANP32A, MAPK9, TP53, NFAT5, POU5F1, KLF4, CD300LB, GTF2IRD1, PCGF1, ASCL1, RPS6KA4, IPMK,
PFKFB2, KAT7, PPP1CC, MAP2K7, PHB2, CTBP1, RPLP1, MYOCD, NPM1, PRKAA1, RARB, MLXIPL, SRSF10, RARG, SRF, ESR2, CDKN1B, IKBKB, CEBPB, SP1, NR1I2, CDT1, PDCD4, MYOD1, KAT6A,
MAPK7, CEBPA, TNK2, NTRK2, EIF2S1, SMAD3, HLTF, MEF2C, TFAM, SMAD4, ANKRD2, TEAD1, NF2, IGFBP6, H3C1, FOXG1, GATA4, SYK, IRF8, TRAF2, NFIL3, DGKA, REL, KRT8, KIT,
ACACA, TWIST1, FOSL1, TBCB, DISC1, GATA3, GMNN, CHEK1, E2F3, CHUK, TAL1, SETDB1, NR3C1, AKT2, ELF4, TH, ARHGAP35, TLE1, DUSP6, HNRNPK, RUNX3, BCL3, BBC3, BAZ1B, AK7,
HMGN1, PRKG2, HSPB1, YBX1, PPARG, LEF1, PRKCQ, THRB, ATF2, H2BC15, TSC2, MMP14, RCAN1, GSK3A, EIF2B5, MEN1, HMGA1, MCM3, RET, PARP1, MED1, MITF, RAD51, IRF7, MAP4,
EXOSC9, RBPJ, MAX, OSBP, TCF4, SMAD1, EZH2, MAP3K3, NOTCH2, DZIP1, CACNA1C, POU2AF1, DAXX, PDX1, FOXO1, ETS1, RFC1, MAPK1, PKN1, ANKRD28, HIF1A, ITGB3BP, BCL10, TCF7L2, EMD,
ABL1, GTF2I, RPS6KA5, STK24, SUB1, HDAC9, CDK9, JUND, NFE2L1, RPLP2, IFNAR2, NCOR1, UBTF, TOPBP1, HNF1A, NCOA3, BMI1, PRKCZ, PDC, GLI1, PLCG1, ETV5, NME2, CDCA5, PLA2G6,
RARA, H3-3A, YWHAZ, CITED2, GLIS2, S100A11, HNF4A, MTOR, MAPK3, GABPA, MYOZ2, SNCA, LIME1, MYF6, BAD, MAF1, AEBP1
